Organism: Mus musculus
Source: MSigDB 2026.2.Mm, GO biological process

Members (12):
Traf1, Casp3, Gbp5, Gbp2, Gbp3, Zdhhc9, Zbp1, Casp8, Gbp2b, Zdhhc5, Nlrp1a, Traf2

Gene set: GOBP_POSITIVE_REGULATION_OF_PYROPTOTIC_INFLAMMATORY_RESPONSE
positive regulation of pyroptotic inflammatory response
Exact source: GO:0140639
